negative regulation of vascular associated smooth muscle contraction
Bos taurus, Gene Ontology annotations

Any process that stops, prevents or reduces the frequency, rate or extent of vascular smooth muscle contraction.

Identifier: GO:1904694
Synonyms: down regulation of vascular smooth muscle contraction; down-regulation of vascular smooth muscle contraction; downregulation of vascular smooth muscle contraction; negative regulation of vascular smooth muscle contraction
Parent terms: is a regulation of vascular associated smooth muscle contraction; is a negative regulation of vasoconstriction; is a negative regulation of smooth muscle contraction
Regulates: negatively regulates vascular associated smooth muscle contraction
Aspect: biological process
Evidence codes: IEA electronic annotation

Genes annotated directly (2):
- DOCK4 (dedicator of cytokinesis 4): involved in, IEA
- DOCK5 (dedicator of cytokinesis 5): involved in, IEA
